oxidoreductase activity, acting on paired donors, with incorporation or reduction of molecular oxygen, NAD(P)H as one donor, and incorporation of one atom of oxygen
Drosophila melanogaster, Gene Ontology annotations

Catalysis of an oxidation-reduction (redox) reaction in which hydrogen or electrons are transferred from NADH or NADPH and one other donor, and one atom of oxygen is incorporated into one donor.

Identifier: GO:0016709
Parent terms: is a monooxygenase activity; is a oxidoreductase activity, acting on paired donors, with incorporation or reduction of molecular oxygen
Child terms with annotated genes: N,N-dimethylaniline monooxygenase activity (2); kynurenine 3-monooxygenase activity (1); nitric-oxide synthase activity (1); hypotaurine monooxygenase activity (2); F-actin monooxygenase activity (1); 3-demethoxyubiquinone 3-hydroxylase (NADH) activity (1)
Aspect: molecular function
Evidence codes: IBA biological aspect of ancestor; IEA electronic annotation

Genes annotated directly (4):
- Coq7 (Coenzyme Q7): enables, IEA
- Mical (Molecule interacting with CasL): enables, IBA
- Fmo-1 (Flavin-containing monooxygenase 1): enables, IEA
- Fmo-2 (Flavin-containing monooxygenase 2): enables, IEA

Further genes annotated to more specific terms (2):
- cn (cinnabar)
- Nos (Nitric oxide synthase)
